# larval heart development (GO:0007508)

Organism: Drosophila melanogaster
Source: FlyEnrichr library GO Biological Process GeneRIF
Set type: genes linked to the term through PubMed papers that mention both

Genes (13):
DAAM, Delta, Hand, hpo, Lkb1, mid, mir-1, N, Nedd4, org-1, tup, wts, yki
